# anterior lateral mesoderm

Organism: Danio rerio
Source: FishEnrichr library Anatomy GeneRIF
Set type: genes linked to the term through PubMed papers that mention both

Genes (10):
- 192346
- etsrp (ETS1-related protein)
- gata1a (GATA binding protein 1a)
- hand2 (heart and neural crest derivatives expressed 2)
- mpx (myeloid-specific peroxidase)
- smoc2 (SPARC related modular calcium binding 2)
- tbx16 (T-box transcription factor 16)
- tbxta (T-box transcription factor Ta)
- vangl2 (VANGL planar cell polarity protein 2)
- wnt8a (wingless-type MMTV integration site family, member 8a)
